Organism: Mus musculus
Source: singleCellBase
Tissue: Neurogenic niche

Markers, PMID 31270459 (2):
Sell Cd44

Markers, PMID 31270459 (2):
Cd69 Xcl1

Cell type: T cells, Neurogenic niche
Subtypes: Memory cells; Activated T cells
Papers: Single-cell analysis reveals T cell infiltration in old neurogenic niches
